# histone methyltransferase activity

Organism: Macaca mulatta
Source: Gene Ontology annotations
Aspect: molecular function
Evidence codes: IBA biological aspect of ancestor; IEA electronic annotation

Catalysis of the reaction: S-adenosyl-L-methionine + histone = S-adenosyl-L-homocysteine + methyl-histone. Histone methylation generally occurs on either an arginine or a lysine residue.

Genes annotated directly (3):
- PRMT6 (protein arginine methyltransferase 6): enables, IBA; IEA
- PRMT1 (protein arginine methyltransferase 1): enables, IBA; IEA
- PRMT2 (protein arginine methyltransferase 2): enables, IEA; IBA

Genes annotated directly: enables, IEA (28):
- ASH1L (ASH1 like histone lysine methyltransferase)
- CARM1 (coactivator associated arginine methyltransferase 1)
- DOT1L (DOT1 like histone lysine methyltransferase)
- EHMT1 (euchromatic histone lysine methyltransferase 1)
- EHMT2 (euchromatic histone lysine methyltransferase 2)
- EZH1 (enhancer of zeste 1 polycomb repressive complex 2 subunit)
- EZH2 (enhancer of zeste 2 polycomb repressive complex 2 subunit)
- KMT2C (lysine methyltransferase 2C)
- KMT5A (lysine methyltransferase 5A)
- KMT5B (lysine methyltransferase 5B)
- NSD1 (nuclear receptor binding SET domain protein 1)
- NSD2 (nuclear receptor binding SET domain protein 2)
- NSD3 (nuclear receptor binding SET domain protein 3)
- NTMT1 (N-terminal Xaa-Pro-Lys N-methyltransferase 1)
- PRDM2 (PR/SET domain 2)
- PRDM6 (PR/SET domain 6)
- PRDM8 (PR/SET domain 8)
- PRDM9 (PR/SET domain 9)
- SETD2 (SET domain containing 2, histone lysine methyltransferase)
- SETD4 (SET domain containing 4)
- SETD7 (SET domain containing 7, histone lysine methyltransferase)
- SETDB1 (SET domain bifurcated histone lysine methyltransferase 1)
- SETDB2 (SET domain bifurcated histone lysine methyltransferase 2)
- SETMAR (SET domain and mariner transposase fusion gene)
- SMYD2 (SET and MYND domain containing 2)
- SMYD3 (SET and MYND domain containing 3)
- SUV39H1 (SUV39H1 histone lysine methyltransferase)
- SUV39H2 (SUV39H2 histone lysine methyltransferase)

Genes annotated directly: enables, IBA (5):
- PRMT3 (protein arginine methyltransferase 3)
- PRMT9 (protein arginine methyltransferase 9)
- PRMT7 (protein arginine methyltransferase 7)
- A0A1D5RB22
- PRMT8 (protein arginine methyltransferase 8)

Further genes annotated to more specific terms (20):
- TP53BP1 (tumor protein p53 binding protein 1)
- SETD1A (SET domain containing 1A, histone lysine methyltransferase)
- KMT2B (lysine methyltransferase 2B)
- SMYD5 (SMYD family member 5)
- METTL23 (methyltransferase like 23)
- FBLL1 (fibrillarin like 1)
- SETD3 (SET domain containing 3, actin N3(tau)-histidine methyltransferase)
- PRDM16 (PR/SET domain 16)
- SETD1B (SET domain containing 1B, histone lysine methyltransferase)
- SETD5 (SET domain containing 5)
- KMT5C (lysine methyltransferase 5C)
- KMT2A (lysine methyltransferase 2A)
- FBL (fibrillarin)
- KDM6B (lysine demethylase 6B)
- KMT2D (lysine methyltransferase 2D)
- HEMK2 (HemK methyltransferase 2, ETF1 glutamine and histone H4 lysine)
- JARID2 (jumonji and AT-rich interaction domain containing 2)
- SMYD1 (SET and MYND domain containing 1)
- PRMT5 (protein arginine methyltransferase 5)
- SETBP1 (SET binding protein 1)

Identifier: GO:0042054
Synonyms: histone methylase activity; histone N-methyltransferase activity
Parent terms: is a protein methyltransferase activity; is a histone modifying activity
Child terms with annotated genes: histone H1 methyltransferase activity (1); histone H3 methyltransferase activity (39); histone H4 methyltransferase activity (15); histone H2A methyltransferase activity (3)
